Transcription factor: Maf (MAF bZIP transcription factor) (part 2 of 2)
Species: Mus musculus
Database: TFLink, small- and large-scale evidence

Targets, continued:
Mrps35, Mrps5, Mrps6, Mrps7, Mrtfa, Mrtfb, Ms4a4b, Ms4a6b, Msh6, Msi2, Msl2, Mt2, Mtbp, Mtch1, Mtch2, Mterf3, Mtf1, Mtf2, Mtg1, Mtif2, Mtln, Mtmr10, Mtmr11, Mtmr12, Mtmr4,
Mtmr6, Mtmr9, Mtnap1, Mtpap, Mtres1, Mvb12a, Mx1, Mxd3, Myb, Myc, Mycbp2, Mycn, Mydgf, Myef2, Myg1, Myh10, Myh7b, Myl12a, Myl2, Mynn, Myo10, Myo18a, Myo1c, Myo1h, Myo5a,
Mysm1, Mzf1, Mzt2, N4bp3, Naa15, Naa30, Naa50, Naa60, Naa80, Nabp1, Nabp2, Nadk, Nadk2, Nadsyn1, Nae1, Naf1, Nagpa, Naif1, Nap1l1, Napa, Napb, Napg, Nat3, Nav2, Naxd,
Nbeal1, Nbeal2, Ncald, Ncapd2, Ncapg, Ncbp3, Nceh1, Ncf2, Nck1, Nck2, Nckap1l, Ncoa1, Ncoa2, Ncoa4, Ncoa5, Ncstn, Nde1, Ndfip1, Ndor1, Ndrg1, Ndufa2, Ndufa3, Ndufa5, Ndufa6, Ndufa9,
Ndufab1, Ndufaf7, Ndufaf8, Ndufb8, Ndufc2, Ndufs2, Ndufs3, Ndufs5, Ndufs6, Ndufs7, Ndufv2, Nebl, Necap1, Nectin3, Nedd4, Neil3, Nek1, Nek11, Nek8, Nek9, Nemf, Nemp2, Net1, Neu1, Neurl3,
Nf2, Nfat5, Nfatc2, Nfatc3, Nfe2l1, Nfia, Nfil3, Nfkb1, Nfkb2, Nfkbia, Nfkbid, Nfkbiz, Nfs1, Nfxl1, Nfya, Nfyb, Ngly1, Nhlrc2, Niban2, Ninj2, Nipal1, Nipbl, Nipsnap2, Nit2, Nkap,
Nkd2, Nkiras2, Nkrf, Nlrp1b, Nmd3, Nme1, Nme3, Nme6, Nmnat1, Nmnat2, Nnt, Nob1, Noc3l, Noc4l, Noct, Nod1, Nol10, Nol11, Nol8, Nol9, Nolc1, Nop2, Nop56, Nosip, Noxo1,
Npc1, Npdc1, Npepps, Nphp4, Npr1, Nr1d1, Nr2c1, Nr4a2, Nras, Nrep, Nrf1, Nrros, Nrxn2, Nsa2, Nsf, Nsl1, Nsmaf, Nsrp1, Nsun4, Nt5c3, Nt5dc1, Nthl1, Ntmt1, Nub1, Nubp2,
Nucleolin, Nudc, Nudcd2, Nudt1, Nudt18, Nudt3, Nudt6, Nudt8, Nudt9, Nuf2, Nufip2, Numb, Numbl, Nup107, Nup188, Nup210, Nup214, Nup35, Nup50, Nup58, Nupr1, Nutf2, Nvl, Nxf1, Nxpe3,
Nyap1, Oaf, Oard1, Oas3, Oasl2, Oat, Ocel1, Ocm, Ocrl, Odaph, Odc1, Odf2l, Oga, Ogt, Oit3, Opa3, Optn, Or10aa1, Or12j3, Or2y1, Or2y1f, Or5k8, Orai2, Orai3, Orc2,
Orc3, Ormdl1, Osbpl1a, Osbpl6, Osbpl8, Osbpl9, Oscar, Osm, Ost4, Ostc, Ostm1, Otud1, Otud4, Otud6b, Otud7b, Otulin, Otulinl, Ovca2, Oxsm, Oxsr1, P2rx6, P2ry1, P2ry10, P2ry12, P4htm,
Pabir1, Pabpc1, Pabpc4, Pacrgl, Pacs1, Paf1, Pafah1b1, Pag1, Pagr1b, Paip2, Paip2b, Pak2, Pak4, Palm, Palm3, Pam16, Panx1, Papola, Papss1, Pard3, Park7, Parl, Parp3, Parp9, Patj,
Patl1, Patz1, Pax9, Paxbp1, Paxip1, Pbk, Pbld1, Pbld2, Pbx2, Pcbd2, Pcbp1, Pcbp2, Pcca, Pcdh12, Pcdhgc4, Pcdhgc5, Pcf11, Pcgf5, Pcmt1, Pcmtd1, Pcna, Pcnx1, Pcyox1l, Pcyt2, Pdcd6ip,
Pde11a, Pde3b, Pde4b, Pde4d, Pde6a, Pde8a, Pdgfc, Pdgfra, Pdia3, Pdik1l, Pdk3, Pdp1, Pdpn, Pds5a, Pdss1, Pdx1, Pdxdc1, Peak1, Peds1, Peli1, Pelo, Pepd, Per1, Pex12, Pex13,
Pex26, Pex3, Pf4, Pfkfb1, Pfkfb2, Pfkfb4, Pfkl, Pfkp, Pfn1, Pgam1, Pgap2, Pgpep1, Pgrmc2, Pgs1, Phax, Phc2, Pheta1, Phf10, Phf11b, Phf20, Phf21a, Phf3, Phf5a, Phip, Phldb1,
Phldb3, Phlpp1, Phospho1, Phospho2, Phtf1, Phxr4, Phyhd1, Pi4k2a, Pias1, Pias4, Piezo1, Pigb, Pigc, Pigk, Pigl, Pigm, Pigo, Pigp, Pigq, Pigt, Pih1d1, Pik3ca, Pik3cd, Pik3cg, Pik3r1,
Pik3r2, Pik3r3, Pik3r6, Pikfyve, Pink1, Pip4k2a, Pip4p1, Pisd, Pithd1, Pitpnb, Pitpnc1, Pitpnm2, Pitpnm3, Pitrm1, Piwil4, Pkd1, Pkib, Pkig, Pkn2, Pkp3, Pkp4, Pla2g4f, Pla2g6, Plaa, Plac1,
Plagl1, Plagl2, Plaur, Plcb2, Plcg1, Plch2, Plcxd2, Pld2, Plec, Plekha2, Plekha5, Plekha6, Plekhb2, Plekhf2, Plekhg2, Plekhh3, Plekhm3, Plgrkt, Plp2, Plpp6, Plscr1, Plscr2, Plscr3, Pm20d1, Pmepa1,
Pmf1, Pml, Pms1, Pnp, Pnpla2, Pnpla8, Pnpo, Pnpt1, Pnrc1, Poc1a, Poc1b, Poc5, Podnl1, Pofut1, Pofut4, Poglut1, Poglut2, Poglut3, Pola2, Polb, Pold3, Poldip2, Poldip3, Pole3, Polg,
Polg2, Poli, Polk, Polr1a, Polr1c, Polr2a, Polr2c, Polr2m, Polr3b, Polr3e, Polr3h, Pom121, Pomgnt1, Pon2, Pop5, Por, Pou2f1, Ppara, Ppargc1b, Pphln1, Ppig, Ppil1, Ppil6, Ppip5k2, Ppm1g,
Ppm1j, Ppox, Ppp1cc, Ppp1r11, Ppp1r12a, Ppp1r12b, Ppp1r15b, Ppp1r18, Ppp1r3e, Ppp1r8, Ppp2cb, Ppp2r5a, Ppp2r5d, Ppp2r5e, Ppp3r1, Ppp4r1, Ppp4r3a, Ppp6c, Pptc7, Pradc1, Prcc, Prcp, Prdm11, Prdx1, Prdx2,
Prdx5, Preb, Prelid2, Prex1, Prim2, Primpol, Prkaa1, Prkacb, Prkag1, Prkag2, Prkar1a, Prkar2b, Prkca, Prkcb, Prkce, Prkx, Prmt2, Prmt5, Prmt7, Prn, Prnp, Prop1, Prorp, Pros1, Prpf3,
Prpf38b, Prpf4, Prpf40a, Prps1, Prps1l3, Prr11, Prr12, Prr13, Prr14, Prrg1, Prrg2, Prss46, Prxl2a, Psap, Psat1, Psd4, Psma1, Psma7, Psmb1, Psmb2, Psmb3, Psmb4, Psmb6, Psmb8, Psmb9,
Psmc1, Psmc2, Psmc5, Psmc6, Psmd1, Psmd3, Psmd4, Psmd6, Psmd7, Psmd8, Psmd9, Psme2, Psme3, Psme4, Psmg2, Psph, Pstk, Pstpip1, Ptbp1, Ptbp3, Ptcd1, Ptcd2, Ptcd3, Ptch1, Ptdss1,
Pten, Ptger1, Ptger4, Ptges3, Ptgr2, Ptgs2, Ptk2, Ptk2b, Ptov1, Ptp4a1, Ptp4a2, Ptpa, Ptpn1, Ptpn12, Ptpn22, Ptpn23, Ptpn3, Ptpn5, Ptpra, Ptprc, Ptpru, Ptrh2, Pttg1ip, Pum3, Pus10,
Pusl1, Pwp2, Pwwp2a, Pxk, Pxmp4, Pxn, Pycr3, Pygl, Pym1, Pyurf, Qrich1, Qser1, Qsox1, R3hcc1, R3hcc1l, R3hdm2, Rab11a, Rab11fip4, Rab13, Rab18, Rab27a, Rab33b, Rab35, Rab39b, Rab3a,
Rab3gap2, Rab4b, Rab5if, Rab8a, Rabepk, Rabgap1l, Rabggta, Rabif, Rabl3, Rac1, Rad50, Rad51, Rad51c, Rad52, Rad54l2, Rad9b, Raf1, Rai1, Ralgapa2, Ralgds, Raly, Ran, Ranbp1, Ranbp2, Ranbp3,
Ranbp9, Rangap1, Rap2a, Rapgef2, Rapgef3, Rapgef6, Rara, Rars2, Rasa1, Rasal1, Rasl11b, Rasl2-9, Rassf1, Rassf5, Rb1, Rb1cc1, Rbbp4, Rbbp5, Rbbp6, Rbbp7, Rbl1, Rbl2, Rbm12, Rbm14, Rbm20,
Rbm22, Rbm27, Rbm28, Rbm3, Rbm38, Rbm39, Rbm4, Rbm5, Rbpj, Rc3h2, Rcan1, Rcan2, Rcan3, Rcbtb2, Rcc2, Rcl1, Rcor2, Rcor3, Rdh1, Rdh10, Rdh14, Rdh16f1, Rdm1, Recql, Reep2,
Relch, Relt, Reps1, Retreg2, Retsat, Rev3l, Rex1bd, Rexo1, Rexo2, Rexo5, Rfc4, Rfc5, Rft1, Rftn1, Rfx1, Rgcc, Rgs1, Rgs10, Rgs16, Rhbdd3, Rhoa, Rhob, Rhobtb1, Rhof, Rhog,
Rhoh, Rhoq, Rictor, Rilpl1, Rilpl2, Rin2, Rinl, Ripk2, Ripor3, Rlbp1, Rlf, Rmc1, Rmi1, Rmi2, Rmnd1, Rnase4, Rnasel, Rnd2, Rnd3, Rnf103, Rnf11, Rnf114, Rnf121, Rnf123, Rnf138,
Rnf139, Rnf144a, Rnf145, Rnf149, Rnf157, Rnf167, Rnf168, Rnf182, Rnf187, Rnf19b, Rnf24, Rnf38, Rnf4, Rnf44, Rnf6, Rnh1, Rnpep, Rnpepl1, Ro60, Rock2, Romo1, Rorc, Rpap2, Rpgr, Rpgrip1l,
Rpl10a, Rpl11, Rpl13, Rpl13a, Rpl18, Rpl22, Rpl22l1, Rpl27, Rpl28, Rpl3, Rpl34, Rpl36, Rpl37a, Rpl41, Rpl7l1, Rpl8, Rplp0, Rplp1, Rpp38, Rps14, Rps15, Rps17, Rps18, Rps19, Rps2,
Rps23, Rps24, Rps27l, Rps3, Rps4x, Rps6ka1, Rps6ka4, Rps6kc1, Rps7, Rps9, Rpsa, Rptor, Rrad, Rraga, Rreb1, Rrm1, Rrp15, Rrp1b, Rrp8, Rrp9, Rsad1, Rsad2, Rsbn1, Rsf1, Rsrc2,
Rsrp1, Rtca, Rtel1, Rtf2, Rtl8b, Rtl8c, Rtn3, Rtn4rl2, Rtp4, Rtraf, Rubcn, Rufy3, Runx2, Rusf1, Ruvbl1, Rxra, S100a10, S100a3, S100a4, S100pbp, S1pr1, Sac3d1, Sack1d, Sag, Samd11,
Samsn1, Sap30, Sar1b, Saraf, Sars2, Sash3, Sass6, Sat1, Satb1, Saxo2, Saysd1, Sbf2, Sbk1, Sbno2, Sc5d, Scaf4, Scaf8, Scamp3, Scamp4, Scd2, Scfd2, Sclt1, Scml4, Sco2, Scp2,
Scpep1, Scrn3, Scrt1, Sdcbp, Sdcbp2, Sde2, Sdf2l1, Sdf4, Sdhaf3, Sdhc, Sdr42e1, Sec11c, Sec13, Sec14l2, Sec22b, Sec22c, Sec23ip, Sec24a, Sec24b, Sec24c, Sec31a, Sec61a2, Sec61b, Sec62, Secisbp2,
Secisbp2l, Sectm1b, Sel1l, Selenof, Selenok, Selenop, Sema3c, Sema4d, Sema6b, Senp1, Septin10, Septin9, Serinc3, Serinc5, Serp2, Serpina3f, Serpinb6b, Serpine1, Serpine2, Serpinf1, Sertad1, Sertad2, Sesn1, Sesn2, Set,
Setbp1, Setd5, Setx, Sf1, Sf3b1, Sf3b4, Sfmbt1, Sfpq, Sfr1, Sfxn1, Sfxn5, Sgcb, Sgk1, Sgk3, Sgms2, Sgo1, Sgpp1, Sgsh, Sgsm2, Sgta, Sh2b3, Sh2d1a, Sh3bgrl2, Sh3bp4, Sh3bp5,
Sh3d19, Sh3glb2, Shank2, Shb, Shc1, Shc4, Shfl, Shisa5, Shld1, Shld2, Siae, Siah1b, Sik2, Sik3, Sin3a, Sinhcaf, Sirt1, Sirt4, Sirt6, Six5, Ska2, Ska3, Skap1, Skil, Sla,
Slain1, Slain2, Slamf1, Slamf7, Slc11a2, Slc15a3, Slc15a4, Slc16a1, Slc16a6, Slc17a5, Slc19a2, Slc1a5, Slc20a1, Slc22a15, Slc22a17, Slc22a5, Slc23a2, Slc25a1, Slc25a11, Slc25a15, Slc25a16, Slc25a28, Slc25a30, Slc25a33, Slc25a36,
Slc25a39, Slc25a40, Slc25a42, Slc25a45, Slc26a11, Slc27a4, Slc29a2, Slc2a1, Slc2a3, Slc2a9, Slc31a2, Slc34a3, Slc35a2, Slc35a3, Slc35a4, Slc35b1, Slc35d1, Slc35d3, Slc35e1, Slc35f2, Slc35f5, Slc35g1, Slc37a1, Slc37a2, Slc37a3,
Slc38a1, Slc38a2, Slc39a10, Slc39a13, Slc39a14, Slc39a3, Slc39a4, Slc39a8, Slc3a1, Slc3a2, Slc41a1, Slc43a1, Slc43a2, Slc44a1, Slc45a4, Slc49a4, Slc5a3, Slc60a2c, Slc66a2, Slc6a21, Slc6a6, Slc72a1, Slc75a1, Slc7a1, Slc7a11,
Slc7a5, Slc7a6, Slc7a6os, Slc7a7, Slc9a1, Slc9a5, Slc9a8, Slco5a1, Slfn1, Slfn2, Slfn3, Slfn8, Slfn9, Slirp, Sltm, Slx9, Smad1, Smad3, Smad4, Smad7, Smagp, Smarca4, Smarcc1, Smarcc2, Smc1a,
Smc3, Smdt1, Smg5, Smg8, Smim12, Smim14, Smim15, Smim19, Smim3, Smim33, Smim7, Smox, Smpd2, Smpdl3b, Smurf1, Snai1, Snapc3, Snapc5, Snapin, Snd1, Snrnp200, Snrnp35, Snrpc, Snrpd1, Sntb2,
Snu13, Snx1, Snx10, Snx13, Snx14, Snx2, Snx20, Snx3, Snx32, Snx5, Socs1, Socs3, Socs4, Sod1, Sod2, Son, Sos1, Sowahc, Sox8, Spa17, Spaca6, Spag16, Spag7, Spag9, Spata17,
Spata2, Spata24, Spata31d1e, Spata6l, Spata7, Spc24, Spc25, Spcs1, Spcs2, Spdl1, Speer1f, Spg11, Spg7, Sphk2, Spint1, Spmip2, Spmip7, Spns1, Spo11, Spop, Spp1, Sppl3, Spred1, Spred2, Sprtn,
Spry1, Spry4, Spsb1, Spsb3, Sptan1, Sptbn1, Sptlc1, Sptssa, Sqor, Sra1, Srcap, Srd5a3, Srebf1, Srek1ip1, Srf, Srgap2, Srgn, Sri, Srl, Srp14, Srp19, Srpk1, Srrm1, Srrm2, Srrm3,
Srrt, Srsf1, Srsf10, Srsf2, Srsf6, Srxn1, Ss18, Ss18l2, Ssb, Ssbp1, Ssbp3, Ssh2, Ssmem1, Ssr1, Ssrp1, St3gal3, St3gal6, St7, St8sia1, St8sia4, St8sia6, Stab1, Stag1, Stag2, Stap2,
Stard10, Stard3, Stard3nl, Stard6, Stat3, Stat5b, Stau1, Stim1, Stk11ip, Stk17b, Stk24, Stk38l, Stk39, Stk40, Stkld1, Stmn1, Stn1, Ston2, Stra6, Strip1, Stt3b, Stx11, Stx18, Stx4a, Stx5a,
Stxbp1, Stxbp4, Styk1, Styxl1, Sub1, Sucla2, Suco, Sugct, Sugp1, Sugp2, Sult2b1, Sumf1, Sumf2, Sumo1, Sumo3, Supt20, Supt6, Surf4, Susd2, Susd3, Suv39h2, Svil, Svip, Swi5, Swt1,
Sympk, Syne2, Syngr1, Synj2, Synpo, Synrg, Syp, Sypl1, Sys1, Syt11, Syt17, Syt2, Sytl1, Syvn1, Szt2, Tab2, Taco1, Tada3, Taf12, Taf13, Taf1d, Taf4, Taf4b, Tafa2, Tagln2,
Taok3, Tap1, Tap2, Tapbp, Tarbp2, Tardbp, Tars1, Tars2, Tas1r1, Tasor2, Tasp1, Tatdn2, Tatdn3, Taz, Tbc1d10b, Tbc1d10c, Tbc1d13, Tbc1d14, Tbc1d16, Tbc1d25, Tbcc, Tbcd, Tbce, Tbk1, Tbl1x,
Tbl1xr1, Tbrg4, Tcaim, Tcea1, Tcea2, Tceanc2, Tcf12, Tcf4, Tcirg1, Tcp1, Tcta, Tcte2, Tctn1, Tdg, Tdp2, Tdrd3, Tec, Tedc1, Tedc2, Tef, Tefm, Tenm4, Tent4a, Tent4b, Tent5a,
Tepsin, Terf1, Terf2, Tespa1, Tet2, Tet3, Tex14, Tex22, Tex261, Tex30, Tex9, Tfap4, Tfe3, Tff1, Tfip11, Tg, Tgfb1, Tgfbr2, Tgif1, Tgm2, Tha1, Thada, Thap7, Thbd, Them6,
Themis, Thg1l, Thoc3, Thra, Thrap3, Tial1, Tiam1, Ticam1, Tifa, Tigar, Tigd5, Tigit, Timd2, Timm10, Timm13, Timm17a, Timm22, Timm23, Timm44, Tinf2, Tiparp, Tipin, Tk2, Tlcd1, Tlcd2,
Tle1, Tle3, Tle4, Tll2, Tlnrd1, Tlr2, Tlr4, Tm2d1, Tm4sf5, Tm9sf1, Tm9sf2, Tm9sf3, Tma7, Tmbim6, Tmc3, Tmc6, Tmc8, Tmco4, Tmed2, Tmem101, Tmem106a, Tmem11, Tmem120b, Tmem123, Tmem125,
Tmem126a, Tmem131, Tmem131l, Tmem140, Tmem156, Tmem168, Tmem175, Tmem18, Tmem184b, Tmem201, Tmem203, Tmem209, Tmem216, Tmem222, Tmem223, Tmem229b, Tmem230, Tmem242, Tmem260, Tmem263, Tmem267, Tmem33, Tmem40, Tmem42, Tmem50a,
Tmem59, Tmem65, Tmem71, Tmem79, Tmem87a, Tmem87b, Tmem9, Tmem9b, Tmsb10, Tmsb4x, Tmtc2, Tmtc4, Tmx3, Tnf, Tnfaip1, Tnfaip3, Tnfaip6, Tnfaip8, Tnfrsf12a, Tnfrsf13b, Tnfrsf1b, Tnfrsf22, Tnfrsf23, Tnfrsf26, Tnfrsf4,
Tnfrsf8, Tnfrsf9, Tnfsf13b, Tnfsf4, Tnip2, Tnk2, Tnks2, Tnp2, Tnpo1, Tnrc6a, Tob1, Tob2, Togaram1, Tollip, Tomm20, Tomm22, Tomm6, Top1, Top1mt, Top2a, Top2b, Top6bl, Topbp1, Tor1a, Tor1aip1,
Tor1aip2, Tor4a, Tpbg, Tpcn2, Tpd52l2, Tph2, Tpm3, Tpm4, Tpra1, Tprg1l, Tpst1, Tpst2, Tpt1, Tra2a, Trabd, Traf1, Traf3, Traf3ip3, Traf6, Traf7, Trafd1, Traj13, Traj23, Traj24, Traj39,
Traj42, Traj43, Tram1, Trap1, Trappc10, Trappc13, Trappc3, Trappc5, Trappc8, Trav6n-6, Trav7-3, Trbj1-1, Trbj2-1, Trbv1, Trbv12-1, Trbv12-2, Trbv13-3, Trbv19, Trbv21, Trbv31, Trbv5, Trem3, Trib1, Trib2, Trib3,
Trim11, Trim13, Trim14, Trim17, Trim2, Trim21, Trim23, Trim24, Trim27, Trim30a, Trim30b, Trim32, Trim34a, Trim34b, Trim39, Trim47, Trim56, Trim59, Trim6, Trim69, Trim7, Trmo, Trmt112, Trmt13, Trmt1l,
Trmt2a, Trmt61a, Trp53, Trp53bp1, Trp53i11, Trp53i13, Trpd52l3, Trpm8, Trps1, Trpv2, Trrap, Trub1, Tsacc, Tsc2, Tsc22d1, Tsc22d2, Tsc22d3, Tsen2, Tsen34, Tsen54, Tsnax, Tspan13, Tspan14, Tspan32, Tspoap1,
Tspyl4, Tsr1, Tssk6, Tst, Tstd3, Ttc14, Ttc17, Ttc19, Ttc21b, Ttc28, Ttc33, Ttc39c, Ttc41, Ttc5, Ttc7, Ttc8, Tti2, Ttll11, Ttll5, Ttpal, Tuba1a, Tuba1b, Tuba4a, Tubb3, Tubb5,
Tube1, Tubgcp5, Tubgcp6, Tufm, Tut1, Tut7, Twf2, Txk, Txndc11, Txndc17, Txndc5, Txnip, Txnl1, Txnl4b, Tyms, Tyw3, U2af1, U2surp, Uba1, Uba2, Uba5, Uba6, Ubald1, Ubald2, Ubb,
Ubc, Ube2b, Ube2d3, Ube2e1, Ube2e2, Ube2e3, Ube2f, Ube2g1, Ube2h, Ube2i, Ube2j1, Ube2j2, Ube2k, Ube2m, Ube2q2, Ube2r2, Ube2t, Ube2v1, Ube2w, Ube2z, Ube3a, Ube3b, Ube4a, Ube4b, Ubiad1,
Ublcp1, Ubp1, Ubqln2, Ubr1, Ubr3, Ubr4, Ubxn1, Ubxn11, Ubxn4, Ubxn7, Uchl5, Uck2, Ufl1, Ugt1a6a, Uhrf2, Ulk2, Unc13a, Unc13d, Unc45a, Unc80, Unkl, Upf2, Upf3a, Upp1, Uprt,
Uqcc5, Uqcrc2, Uqcrh, Urgcp, Urm1, Use1, Usf1, Uso1, Usp1, Usp10, Usp24, Usp25, Usp3, Usp30, Usp35, Usp38, Usp40, Usp42, Usp45, Usp47, Usp54, Usp6nl, Uspl1, Utp14b, Utp25,
Utp3, Uvrag, Uxs1, Vamp1, Vamp4, Vapa, Vars1, Vav3, Vcam1, Vcf1, Vegfa, Vezt, Vgf, Vgll4, Vhl, Vim, Vma12, Vmp1, Vps13a, Vps13d, Vps25, Vps26c, Vps28, Vps29, Vps33a,
Vps33b, Vps36, Vps37a, Vps37d, Vps45, Vps4a, Vps51, Vps52, Vps72, Vrk2, Vsir, Vwa1, Vwa5a, Vwa8, Wac, Wapl, Was, Washc1, Washc3, Wbp1l, Wbp4, Wdfy1, Wdfy3, Wdfy4, Wdhd1,
Wdr11, Wdr26, Wdr31, Wdr36, Wdr37, Wdr4, Wdr43, Wdr5, Wdr54, Wdr62, Wdr7, Wdr74, Wdr76, Wdr77, Wdr81, Wdr83, Wdr83os, Wdr89, Wdsub1, Wdtc1, Wipf1, Wipi1, Wiz, Wrap53, Wscd2,
Wtap, Wwp1, Xaf1, Xbp1, Xkr5, Xndc1, Xntrpc, Xpc, Xpo4, Xpo6, Xpot, Xrcc3, Xrra1, Xtbd1, Yae1d1, Yars1, Yes1, Yif1b, Yipf3, Yju2, Yju2b, Ypel3, Ypel5, Yrdc, Ythdf2,
Ywhae, Ywhag, Ywhaq, Ywhaz, Yy1, Yy2, Zap70, Zbed4, Zbed6, Zbp1, Zbtb1, Zbtb20, Zbtb24, Zbtb25, Zbtb32, Zbtb35, Zbtb37, Zbtb38, Zbtb41, Zbtb44, Zbtb6, Zbtb7b, Zbtb8os, Zc3h10, Zc3h11a,
Zc3h15, Zc3h4, Zc3h7a, Zc3hav1, Zcchc24, Zcrb1, Zcwpw1, Zdhhc14, Zdhhc17, Zdhhc5, Zdhhc8, Zeb1, Zeb2, Zfand2b, Zfand4, Zfand5, Zfand6, Zfas1, Zfat, Zfp1, Zfp11, Zfp113, Zfp119a, Zfp119b, Zfp141,
Zfp143, Zfp146, Zfp148, Zfp157, Zfp169, Zfp182, Zfp207, Zfp219, Zfp236, Zfp251, Zfp266, Zfp267, Zfp27, Zfp277, Zfp286, Zfp287, Zfp292, Zfp300, Zfp318, Zfp324, Zfp335, Zfp341, Zfp35, Zfp354c, Zfp358,
Zfp36, Zfp362, Zfp367, Zfp36l1, Zfp398, Zfp407, Zfp410, Zfp418, Zfp422, Zfp426, Zfp429, Zfp438, Zfp444, Zfp449, Zfp493, Zfp513, Zfp516, Zfp518a, Zfp523, Zfp524, Zfp553, Zfp560, Zfp566, Zfp580, Zfp592,
Zfp597, Zfp60, Zfp605, Zfp607b, Zfp608, Zfp609, Zfp61, Zfp62, Zfp623, Zfp628, Zfp646, Zfp652, Zfp655, Zfp661, Zfp667, Zfp668, Zfp69, Zfp7, Zfp759, Zfp771, Zfp784, Zfp786, Zfp809, Zfp821, Zfp825,
Zfp827, Zfp84, Zfp865, Zfp87, Zfp882, Zfp91, Zfp932, Zfp935, Zfp94, Zfp942, Zfp947, Zfp948, Zfp949, Zfp950, Zfp956, Zfp963, Zfp975, Zfpl1, Zfr2, Zfyve1, Zgpat, Zhx1, Zhx2, Zkscan3, Zkscan8,
Zmat1, Zmat3, Zmiz1, Zmpste24, Zmym1, Zmym2, Zmynd11, Zmynd8, Znfx1, Zng1, Znhit2, Znhit3, Znrf1, Zscan12, Zscan2, Zscan21, Zscan22, Zscan25, Zscan26, Zswim4, Zswim6, Zup1, Zw10, Zwint, Zyx,
Zzef1
